E2F3 (Homo sapiens): relations recorded in curated interaction databases

E2F3 interacts with A1BG (BIND) [PMID 8246996]; AAMP (BIND) [PMID 11799067]; ACADS (IntAct) [PMID 22157815]; ADAMTS6 (BIND) [PMID 15706352]; ADGRF5 (IntAct) [PMID 22157815]; ADIPOQ (BIND) [PMID 10766737]; AFG3L2 (IntAct) [PMID 22157815]; AGPAT5 (IntAct) [PMID 22157815]; AHCTF1 (IntAct) [PMID 22157815]; AKAP8 (IntAct) [PMID 22157815]; AKT1 (BIND) [PMID 15706352]; ALB (IntAct) [PMID 22157815]; ALPI (IntAct) [PMID 22157815]; AMELX (BIND) [PMID 11799066]; APC (BIND) [PMID 15706352]; APOA1 (BIND) [PMID 15574337]; AR (BIND) [PMID 11799066]; ARHGAP4 (BIND) [PMID 11799066]; ARHGEF19 (BIND) [PMID 15706352]; ARPC4 (BIND) [PMID 10766737]; ASIC2 (BIND) [PMID 10766737]; ASIC4 (BIND) [PMID 11799067]; ATAD2 (BioGRID) [PMID 20855524]; ATAD3A (IntAct) [PMID 22157815]; ATM (BIND) [PMID 15574337].
E2F3 interacts with ATP1A1 (IntAct) [PMID 22157815]; ATP1B1 (BIND) [PMID 15706352]; ATP2A2 (IntAct) [PMID 22157815]; ATP6AP1 (BIND) [PMID 11799066]; AURKB (BIND) [PMID 10766737]; BCCIP (BIND) [PMID 10766737]; BCL2L11 (BIND) [PMID 11799067]; BCL6 (IntAct/BioGRID) [PMID 16147992]; BGLAP (BIND) [PMID 15706352]; BIRC2 (BIND) [PMID 15574337]; BIRC3 (BIND) [PMID 15574337]; BIRC5 (BIND) [PMID 10766737, 15271987]; BMP15 (BIND) [PMID 11799066]; BNIP1 (BIND) [PMID 15706352]; BPIFB4 (BIND) [PMID 10766737]; BRCC3 (BIND) [PMID 11799066]; BRD8 (BIND/IntAct/DIP) [PMID 15706352, 17517653]; BRINP2 (BIND) [PMID 15706352]; BTRC (BIND) [PMID 10766737]; C1QTNF2 (BIND) [PMID 15706352]; C1orf35 (BIND) [PMID 15706352]; C20orf141 (BIND) [PMID 10766737]; CAMK2A (BIND) [PMID 15706352]; CCDC14 (BIND) [PMID 10766737]; CCDC9 (IntAct) [PMID 22157815].
E2F3 interacts with CCL1 (IntAct) [PMID 33179750]; CCL2 (BIND) [PMID 10766737]; CCNA2 (HPRD) [PMID 9199321, 11980909]; CCNB1 (BIND/BioGRID) [PMID 15706352, 22157815]; CCND1 (BIND) [PMID 15574337]; CCNF (BioGRID) [PMID 31130363]; CCNO (BIND) [PMID 15706352]; CD82 (BIND) [PMID 15574337]; CDC20 (BIND) [PMID 15706352]; CDC27 (BIND) [PMID 10766737]; CDC6 (BIND) [PMID 10766737]; CDK1 (BIND) [PMID 10766737]; CDK2 (HPRD) [PMID 9199321]; CDK3 (HPRD) [PMID 11733001]; CDK7 (BIND) [PMID 15706352]; CDKN1C (BioGRID) [PMID 20106982]; CEBPB (BIND) [PMID 10766737]; CEBPZ (IntAct) [PMID 22157815]; CEP250 (BIND) [PMID 10766737]; CFH (BioGRID) [PMID 34943047]; CITED1 (BIND) [PMID 11799066]; CLASP1 (IntAct) [PMID 22157815]; CLASP2 (BIND) [PMID 10766737]; CLU (BIND) [PMID 15706352]; CNGB3 (BIND) [PMID 15706352].
E2F3 interacts with COP1 (BIND) [PMID 15706352]; COPZ2 (BIND) [PMID 10766737]; COX5B (BIND) [PMID 11799067]; CPNE1 (BIND) [PMID 10766737]; CPT1A (IntAct) [PMID 22157815]; CREB1 (BIND) [PMID 11799067]; CREBBP (BioGRID) [PMID 12748276, 32945392]; CRIP1 (BIND) [PMID 15706352]; CSF2 (BIND) [PMID 15706352]; CSNK2A1 (BIND) [PMID 10766737]; CSRP1 (BIND) [PMID 15706352]; CSTF3 (BIND) [PMID 15574337]; CTAG1B (BIND) [PMID 11799066]; CTDSPL (BIND) [PMID 10766737]; CTNNA1 (IntAct) [PMID 22157815]; CTNNB1 (IntAct) [PMID 22157815]; CTSD (BIND) [PMID 15574337]; CYP24A1 (BIND) [PMID 10766737]; CYP4A11 (BIND) [PMID 15706352]; DDA1 (BioGRID) [PMID 37689310]; DDB1 (IntAct) [PMID 22157815]; DDB2 (BIND) [PMID 15574337]; DDX18 (BIND) [PMID 11799067]; DDX21 (IntAct) [PMID 22157815]; DDX3X (BIND) [PMID 11799066].
E2F3 interacts with DDX41 (IntAct) [PMID 22157815]; DEK (IntAct) [PMID 23071688]; DHCR7 (IntAct) [PMID 22157815]; DHX33 (IntAct) [PMID 22157815]; DHX8 (BIND) [PMID 10766737]; DHX9 (IntAct) [PMID 22157815]; DKC1 (BIND) [PMID 11799066]; DLG2 (BIND) [PMID 15574337]; DLGAP5 (BIND) [PMID 15706352]; DNALI1 (BIND) [PMID 15706352]; DNASE1L1 (BIND) [PMID 11799066]; DNMT3L (BioGRID) [PMID 24952347]; DOCK8 (IntAct) [PMID 22157815]; DUSP1 (BIND) [PMID 15706352]; E2F1 (BIND/IntAct/BioGRID) [PMID 12808131, 20106982, 24981860, 35140242]; E2F2 (BIND/BioGRID) [PMID 15706352, 24981860]; E2F4 (BioGRID) [PMID 24981860]; E2F5 (BioGRID) [PMID 24981860]; E2F6 (BioGRID) [PMID 24981860]; EAPP (BIND) [PMID 15716352]; EBAG9 (BIND) [PMID 15706352]; EBNA1BP2 (BIND) [PMID 15706352]; EEF1A1 (IntAct) [PMID 22157815]; EFTUD2 (IntAct) [PMID 22157815]; EGR1 (BIND) [PMID 15706352].
E2F3 interacts with EGR2 (BIND) [PMID 10766737]; EHD1 (BIND) [PMID 15574337]; EHD3 (BIND) [PMID 11799067]; EIF6 (BIND) [PMID 10766737]; ELAVL1 (BioGRID) [PMID 19322201]; ELK1 (BIND) [PMID 11799066]; EMD (BIND) [PMID 11799066]; ENOX2 (IntAct) [PMID 22157815]; ENPP2 (BIND) [PMID 15706352]; EPHA3 (BIND) [PMID 10766737]; ERBB2 (BIND) [PMID 10766737]; ERCC3 (BIND) [PMID 11799067]; ERCC8 (BIND) [PMID 15706352]; ERGIC3 (BIND) [PMID 10766737]; ERO1A (BIND) [PMID 15706352]; EXT1 (BIND) [PMID 15706352]; FAAH (BIND) [PMID 15706352]; FAM3A (BIND) [PMID 11799066]; FAS (BIND/BioGRID) [PMID 10766737, 34917906]; FASLG (BIND) [PMID 15706352]; FGF1 (BIND) [PMID 15706352]; FGF4 (BIND) [PMID 15574337]; FGFR1 (BIND) [PMID 15706352]; FGFR4 (BIND) [PMID 15706352]; FHIT (BIND) [PMID 10766737].
E2F3 interacts with FHL2 (BIND/BioGRID) [PMID 12411495]; FLI1 (BIND) [PMID 15574337]; FLNA (BIND) [PMID 11799066]; FLRT1 (BIND) [PMID 15574337]; FOS (BIND) [PMID 15706352]; FOSL1 (BIND) [PMID 15574337]; FOXD1 (BIND) [PMID 15706352]; FOXN3 (BIND) [PMID 15706352]; FST (BIND) [PMID 15706352]; FZD8 (BIND) [PMID 10766737]; FZR1 (BioGRID) [PMID 22580460]; G6PD (BIND) [PMID 11799066]; GAL (BIND) [PMID 15574337]; GALNT10 (BIND) [PMID 15706352]; GAP43 (BIND) [PMID 10766737]; GDI1 (BIND) [PMID 11799066]; GGNBP2 (BIND) [PMID 10766737]; GLRX (BIND) [PMID 15706352]; GMPPA (BIND) [PMID 11799067]; GPAM (IntAct) [PMID 22157815]; GPD2 (IntAct) [PMID 22157815]; GRIA3 (BIND) [PMID 11799066]; GRID1 (BIND) [PMID 10766737]; GSTP1 (BIND) [PMID 15574337]; GTF2E2 (BIND) [PMID 15706352].
E2F3 interacts with GTF2H1 (BIND) [PMID 15574337]; GTPBP2 (IntAct) [PMID 22157815]; GYPC (BIND) [PMID 11799067]; H2AC20 (BIND) [PMID 15706352]; H2AC25 (BIND) [PMID 15706352]; H3-3A (BioGRID) [PMID 36089195]; H3-3B (BioGRID) [PMID 36089195]; HADHA (IntAct) [PMID 22157815]; HAVCR1 (BIND) [PMID 15706352]; HBB (BIND) [PMID 15574337]; HBE1 (BIND) [PMID 15574337]; HCFC1 (BioGRID) [PMID 17612494]; HDAC1 (BioGRID) [PMID 23060449]; HDAC3 (BIND) [PMID 15706352]; HELLS (IntAct/BioGRID) [PMID 22157815]; HERPUD1 (BIND) [PMID 15706352]; HESX1 (BIND) [PMID 10766737]; HEY1 (BIND) [PMID 15706352]; HIF1A (BIND) [PMID 15706352]; HLTF (IntAct) [PMID 22157815]; HMGB3 (BIND) [PMID 11799066]; HNRNPL (BioGRID) [PMID 28611215]; HNRNPU (IntAct) [PMID 22157815]; HPSE2 (BIND) [PMID 10766737]; HSD17B7 (BIND) [PMID 15706352].
E2F3 interacts with HSPA5 (IntAct) [PMID 22157815]; HSPA6 (IntAct) [PMID 22157815]; HSPA9 (IntAct) [PMID 22157815]; IDH3B (BIND) [PMID 10766737]; IGF2 (BIND) [PMID 15574337]; IGF2-AS (BIND) [PMID 15574337]; IGFBP2 (BIND) [PMID 11799067]; IKBKG (BIND) [PMID 11799066]; IL1B (BIND) [PMID 11799067]; IL3 (BIND) [PMID 15706352]; IL4 (BIND) [PMID 15706352]; IL5 (BIND) [PMID 15706352]; IL9 (BIND) [PMID 15706352]; IMMT (IntAct) [PMID 22157815]; IMPA1 (IntAct) [PMID 22157815]; INTS3 (IntAct) [PMID 22157815]; INTS5 (IntAct) [PMID 22157815]; INTS6 (IntAct) [PMID 22157815]; IRAK1 (BIND) [PMID 11799066]; IRF1 (BIND) [PMID 15706352]; ITGB1 (IntAct) [PMID 22157815]; ITGB3BP (BIND) [PMID 15706352]; JMJD1C (BIND) [PMID 10766737]; JPH2 (BIND) [PMID 10766737]; JUN (BIND) [PMID 15706352].
E2F3 interacts with KAT2A (IntAct) [PMID 22157815]; KCNAB1 (BIND) [PMID 10766737]; KCNAB2 (BIND) [PMID 15706352]; KCNJ12 (BIND) [PMID 10766737]; KDM1A (IntAct) [PMID 22157815]; KMT2D (BioGRID) [PMID 16951254]; KRT1 (IntAct) [PMID 22157815]; KRT14 (IntAct) [PMID 22157815]; KRT9 (IntAct) [PMID 22157815]; L3MBTL2 (IntAct/DIP) [PMID 17517653]; L3MBTL3 (IntAct/DIP) [PMID 17517653, 22157815]; LAPTM4A (BIND) [PMID 11799067]; LAS1L (BIND) [PMID 11799066]; LBR (IntAct) [PMID 22157815]; LGALS8 (BIND) [PMID 15706352]; LHX4 (BIND) [PMID 15706352]; LIMS1 (BIND) [PMID 11799067]; LMNA (IntAct) [PMID 22157815]; LMO1 (BIND) [PMID 15574337]; LRP1B (BIND) [PMID 11799067]; LRPPRC (IntAct) [PMID 22157815]; LTB4R2 (BIND) [PMID 15706352]; LTF (BIND) [PMID 10766737]; MAGEA12 (BIND) [PMID 11799066]; MAGEC2 (BIND) [PMID 11799066].
E2F3 interacts with MAN1A2 (BIND) [PMID 15706352]; MANF (BIND) [PMID 10766737]; MAP3K1 (BIND) [PMID 15706352]; MAPKAPK3 (BIND) [PMID 10766737]; MATR3 (IntAct) [PMID 22157815]; MCL1 (BIND) [PMID 15706352]; MCM4 (BioGRID) [PMID 22157815]; MECP2 (BIND) [PMID 11799066]; MED13 (BIND) [PMID 10766737]; MEIS1 (BIND) [PMID 11799067]; MEN1 (BIND) [PMID 15574337]; MGA (BioGRID) [PMID 12748276]; MIB1 (BioGRID) [PMID 31462741]; MINDY3 (BIND) [PMID 10766737]; MKI67 (BIND) [PMID 10766737]; MKRN2 (BIND) [PMID 10766737]; MLH1 (BIND) [PMID 10766737]; MME (BIND) [PMID 10766737]; MMP1 (BIND) [PMID 15574337]; MMP14 (BIND) [PMID 15706352]; MPV17 (BIND) [PMID 11799067]; MRPL23 (BIND) [PMID 15574337]; MRPL57 (IntAct) [PMID 22157815]; MSH2 (BIND/IntAct/BioGRID) [PMID 11799067, 22157815, 25241761]; MSH6 (BIND/IntAct) [PMID 11799067, 22157815].
E2F3 interacts with MSX2 (BIND) [PMID 15706352]; MT1G (BIND) [PMID 15735762]; MTCP1 (BIND) [PMID 11799066]; MTMR1 (BIND) [PMID 11799066]; MTUS1 (BIND) [PMID 15706352]; MXI1 (BIND) [PMID 10766737]; MYBBP1A (IntAct) [PMID 22157815]; MYBL2 (BIND/IntAct/BioGRID) [PMID 10766737, 12748276, 17159899]; MYC (BIND/BioGRID) [PMID 15706352, 30415952]; MYO1B (IntAct) [PMID 22157815]; MYO1C (IntAct) [PMID 22157815]; MYO6 (IntAct) [PMID 22157815]; NAT10 (IntAct) [PMID 22157815]; NBR2 (BIND) [PMID 10766737]; NCAM1 (BIND) [PMID 15574337]; NCAPG (IntAct) [PMID 22157815]; NCL (IntAct) [PMID 22157815]; NCOA4 (BIND) [PMID 10766737]; NDUFS1 (IntAct) [PMID 22157815]; NEK8 (BIND) [PMID 10766737]; NFKB2 (BIND) [PMID 10766737]; NFS1 (BIND) [PMID 10766737]; NOC2L (IntAct) [PMID 22157815]; NOC3L (BIND) [PMID 10766737]; NOLC1 (IntAct) [PMID 22157815].
E2F3 interacts with NOP56 (BIND) [PMID 10766737]; NOTCH3 (IntAct) [PMID 22157815]; NPLOC4 (IntAct) [PMID 22157815]; NPM1 (BIND) [PMID 15706352]; NR5A2 (BIND) [PMID 15706352]; NUMA1 (IntAct) [PMID 22157815]; NUP205 (IntAct) [PMID 22157815]; NUP93 (IntAct) [PMID 22157815]; NUP98 (BIND/IntAct) [PMID 15574337, 22157815]; OSGEPL1 (BIND) [PMID 11799067]; P4HA2 (BIND) [PMID 15706352]; PARP1 (BIND/IntAct/BioGRID) [PMID 15706352, 22157815, 34079125]; PBK (BIND) [PMID 15706352]; PC (BIND) [PMID 15574337]; PCBP1 (BIND) [PMID 11799067]; PCDHGA7 (BIND) [PMID 15706352]; PCGF6 (BioGRID) [PMID 24981860]; PCLO (IntAct) [PMID 22157815]; PCNA (BioGRID) [PMID 22157815]; PDLIM4 (BIND) [PMID 15706352]; PELI2 (BIND) [PMID 15706352]; PENK (BIND) [PMID 15706352]; PEX19 (BIND) [PMID 15706352]; PFKP (BIND) [PMID 10766737]; PGAP1 (IntAct) [PMID 22157815].
E2F3 interacts with PI4KB (BIND) [PMID 15706352]; PIK3AP1 (BIND) [PMID 10766737]; PIK3R5 (BIND) [PMID 10766737]; PINK1 (BIND) [PMID 15706352]; PIP5K1A (BIND) [PMID 15706352]; PKIB (BioGRID) [PMID 12748276]; PLCB1 (BIND) [PMID 10766737]; PLEKHB1 (BIND) [PMID 15574337]; PLPP3 (BIND) [PMID 15706352]; PML (BioGRID) [PMID 21205865]; PMM1 (IntAct) [PMID 22157815]; PNP (BIND) [PMID 15706352]; POGZ (BIND) [PMID 15706352]; POLA1 (BIND) [PMID 11799066]; POLG (IntAct) [PMID 22157815]; POLR2A (BioGRID) [PMID 20106982]; POPDC2 (BIND) [PMID 10766737]; POU4F3 (BIND) [PMID 15706352]; PPP1R13B (BIND) [PMID 15706352]; PRCP (BIND) [PMID 15574337]; PRDX4 (BIND) [PMID 11799066]; PRKDC (IntAct) [PMID 22157815]; PSCA (BIND) [PMID 15706352]; PSEN2 (BIND) [PMID 15706352]; PSMB4 (BIND) [PMID 15706352].
E2F3 interacts with PSMD4 (BIND) [PMID 15706352]; PTGS2 (BIND) [PMID 15706352]; PTPN1 (BIND) [PMID 10766737]; PTPN4 (BIND) [PMID 11799067]; PTPRG (BIND) [PMID 10766737]; PVT1 (BIND) [PMID 15706352]; PXK (BIND) [PMID 10766737]; PYGM (BIND) [PMID 15574337]; RAB13 (IntAct) [PMID 22157815]; RAB34 (BIND) [PMID 10766737]; RAD50 (BIND) [PMID 15706352]; RAD54L (BIND) [PMID 15706352]; RAP2C (BIND) [PMID 11799066]; RARB (BIND) [PMID 10766737]; RASGRP2 (BIND) [PMID 15574337]; RB1 (IntAct/DIP/BioGRID/HPRD) [PMID 8246996, 8657117, 8832394, 10779361, 17380128, 19249677 and 4 more]; RBL1 (BIND/BioGRID) [PMID 8657117, 10766737, 15574337, 22157815]; RBM39 (BIND) [PMID 10766737]; RBMS3 (BIND) [PMID 10766737]; RBSN (BIND/IntAct) [PMID 10766737, 22157815]; RCAN1 (IntAct) [PMID 35914814]; RELA (BIND) [PMID 15574337]; RET (BIND) [PMID 10766737]; RFC1 (IntAct) [PMID 22157815]; RFX5 (BIND) [PMID 15706352].
E2F3 interacts with RGS4 (BIND) [PMID 15706352]; RHOBTB3 (BIND) [PMID 15706352]; RHOT1 (IntAct) [PMID 22157815]; RHOT2 (IntAct) [PMID 22157815]; RNF144A (BioGRID) [PMID 12411495]; RPL10 (BIND) [PMID 11799066]; RPL23A (BIND) [PMID 10766737]; RPRM (BIND) [PMID 11799067]; RPS27L (IntAct) [PMID 22157815]; RPS3 (IntAct) [PMID 22157815]; RRM1 (BIND) [PMID 15574337]; RRM2B (BIND) [PMID 15706352]; RYBP (BIND/BioGRID/HPRD) [PMID 12411495]; S100A4 (BIND) [PMID 15706352]; SAMD13 (BIND) [PMID 15706352]; SCARA5 (BIND) [PMID 15706352]; SCD (IntAct) [PMID 22157815]; SCHIP1 (BIND) [PMID 10766737]; SEC61A1 (IntAct) [PMID 22157815]; SELENBP1 (BIND) [PMID 15706352]; SERPINA1 (BIND) [PMID 15706352]; SF1 (BIND) [PMID 15574337]; SFMBT1 (IntAct) [PMID 22157815]; SHC1 (BIND) [PMID 15706352]; SHOC2 (IntAct) [PMID 22157815].
E2F3 interacts with SHQ1 (BIND) [PMID 10766737]; SIPA1L1 (BIND) [PMID 15706352]; SLC10A3 (BIND) [PMID 11799066]; SLC16A3 (IntAct) [PMID 22157815]; SLC1A2 (BIND) [PMID 15574337]; SLC22A4 (BIND) [PMID 15706352]; SLC22A5 (BIND) [PMID 15706352]; SLC25A10 (IntAct) [PMID 22157815]; SLC25A19 (BIND) [PMID 10766737]; SLC25A3 (IntAct) [PMID 22157815]; SLC25A4 (IntAct) [PMID 22157815]; SLC25A5 (IntAct) [PMID 22157815]; SLC25A6 (IntAct) [PMID 22157815]; SLC27A4 (IntAct) [PMID 22157815]; SLC2A1 (IntAct) [PMID 22157815]; SLC2A5 (BIND) [PMID 15706352]; SLC35F6 (BIND) [PMID 11799067]; SLC3A2 (BIND) [PMID 15574337]; SLC6A5 (BIND) [PMID 15574337]; SLCO4A1 (BIND) [PMID 10766737]; SMARCA1 (IntAct) [PMID 22157815]; SMPD4 (IntAct) [PMID 22157815]; SNX27 (BIND) [PMID 15706352]; SP1 (BIND/IntAct/HPRD) [PMID 8657141, 22157815]; SP110 (BIND) [PMID 11799067].
E2F3 interacts with SPAG4 (BIND) [PMID 10766737]; SPEG (BIND) [PMID 11799067]; SPI1 (BIND) [PMID 15574337]; SPIB (BioGRID) [PMID 12748276]; SPRR1A (BIND) [PMID 15706352]; SRA1 (BioGRID) [PMID 20398657]; SRC (BIND) [PMID 10766737]; SREBF1 (BIND) [PMID 10766737]; SSR3 (BIND/IntAct/BioGRID) [PMID 10766737, 30021884]; STAG2 (BIND) [PMID 11799066]; STAR (BIND) [PMID 15706352]; STK11IP (BIND) [PMID 11799067]; STT3A (IntAct) [PMID 22157815]; SUN2 (IntAct) [PMID 22157815]; SYT8 (BIND) [PMID 15574337]; SYTL5 (BIND) [PMID 11799066]; TADA3 (BIND) [PMID 10766737]; TAF1 (BIND) [PMID 12808131]; TAF7 (BIND) [PMID 15706352]; TAOK1 (BIND) [PMID 10766737]; TASOR2 (BIND) [PMID 10766737]; TBC1D3 (BIND) [PMID 10766737]; TBL1X (BIND) [PMID 11799066]; TCERG1 (IntAct) [PMID 22157815]; TCF7 (BIND) [PMID 15706352].
E2F3 interacts with TCF7L2 (BIND/IntAct) [PMID 10766737, 22157815]; TCN1 (BIND) [PMID 15574337]; TEAD3 (BioGRID) [PMID 12748276]; TECR (IntAct) [PMID 22157815]; TEDC1 (BIND) [PMID 15706352]; TFDP1 (IntAct/DIP/BioGRID/HPRD) [PMID 7739537, 8657117, 8832394, 24981860, 27705803, 31130363]; TFDP2 (IntAct/BioGRID/HPRD) [PMID 7739537, 26186194, 28514442, 33961781]; TFDP3 (IntAct/BioGRID) [PMID 26186194, 28514442, 33961781]; TFE3 (BioGRID/HPRD) [PMID 12748276]; TFRC (IntAct) [PMID 22157815]; TGFBR2 (BIND) [PMID 10766737]; TGM3 (BIND) [PMID 10766737]; THOC2 (BIND) [PMID 11799066]; TIMP1 (BIND) [PMID 11799066]; TKTL1 (BIND) [PMID 11799066]; TLK2 (IntAct) [PMID 33323470]; TM4SF4 (BIND) [PMID 10766737]; TM9SF3 (BIND) [PMID 10766737]; TMEM187 (BIND) [PMID 11799066]; TMEM33 (IntAct) [PMID 22157815]; TMEM41B (BIND) [PMID 15574337]; TNFRSF10B (BIND) [PMID 15706352]; TNFSF18 (BIND) [PMID 15706352]; TNIP2 (BioGRID) [PMID 27609421]; TNS1 (BIND) [PMID 11799067].
E2F3 interacts with TNXB (IntAct) [PMID 22157815]; TOPBP1 (BIND) [PMID 10766737]; TP53BP2 (BIND) [PMID 15706352]; TP53I3 (BIND) [PMID 11799067]; TP53INP1 (BIND) [PMID 15706352]; TRAF3 (BIND) [PMID 15706352]; TRAF5 (BIND) [PMID 15706352]; TREX1 (BIND) [PMID 10766737]; TRIM23 (IntAct) [PMID 22157815]; TRIM25 (BioGRID) [PMID 29117863]; TRIM28 (IntAct/BioGRID) [PMID 22157815, 23060449]; TRIM5 (BIND) [PMID 15574337]; TRIM55 (BIND) [PMID 15706352]; TRIM58 (BIND) [PMID 15706352]; TRIM6 (BIND) [PMID 15574337]; TRMT6 (BIND) [PMID 10766737]; TRRAP (IntAct) [PMID 22157815]; TSGA10 (BIND) [PMID 11799067]; TSPAN32 (BIND) [PMID 15574337]; TUFT1 (BIND) [PMID 15706352]; UBA52 (IntAct) [PMID 22157815]; UCHL5 (BioGRID) [PMID 26396186]; UQCC1 (BIND) [PMID 10766737]; USF1 (BioGRID) [PMID 15014447]; USH2A (BIND) [PMID 15735762].
E2F3 interacts with UVRAG (BIND) [PMID 15574337]; VHL (BIND) [PMID 10766737]; VIM (BIND) [PMID 10766737]; VPS72 (BIND/IntAct/DIP) [PMID 15706352, 17517653]; WDHD1 (BIND) [PMID 15706352]; WEE1 (BIND) [PMID 15574337]; WNK1 (BioGRID) [PMID 12748276]; WRN (IntAct) [PMID 22157815]; XIAP (BIND) [PMID 11799066]; XPR1 (BIND) [PMID 15706352]; XRCC5 (IntAct) [PMID 22157815]; XRCC6 (IntAct) [PMID 22157815]; YY1 (HPRD) [PMID 12411495]; ZBED4 (IntAct) [PMID 22157815]; ZC3H11A (IntAct) [PMID 22157815]; ZFAT (BIND) [PMID 15706352]; ZIC3 (BIND) [PMID 11799066]; ZNF148 (IntAct) [PMID 22157815]; ZNF219 (BIND) [PMID 15706352]; ZNF300 (IntAct) [PMID 22157815]; ZNF366 (BIND) [PMID 15706352]; ZNF687 (BIND) [PMID 15706352]; ZPR1 (BIND) [PMID 15574337].
E2F3 is in a complex with RB1 (IntAct) [PMID 14681455]; TFDP1 (IntAct) [PMID 14681455].